Set: 20174566-Table1
Species: Homo sapiens
Database: Harmonizome dataset GeneSigDB Published Gene Signatures
Study: PMID:20174566
Link: http://genesigdb.org/genesigdb/signaturedetail.jsp?signatureId=20174566-Table1
Set type: PubMedID
Association: gene-PubMedID associations by PubMedID of publication reporting gene signature
Measurement: association by data aggregation

Genes (14):
- ODAD3 (outer dynein arm docking complex subunit 3)
- HSPA1L (heat shock protein family A (Hsp70) member 1 like)
- GPM6A (glycoprotein M6A)
- HES4 (hes family bHLH transcription factor 4)
- TNFRSF13C (TNF receptor superfamily member 13C)
- GRHL1 (grainyhead like transcription factor 1)
- LMNA (lamin A/C)
- CHCHD4 (coiled-coil-helix-coiled-coil-helix domain containing 4)
- CDCP1 (CUB domain containing protein 1)
- CASP3 (caspase 3)
- SLC6A4 (solute carrier family 6 member 4)
- P4HA2 (prolyl 4-hydroxylase subunit alpha 2)
- CALHM6 (calcium homeostasis modulator family member 6)
- CEND1 (cell cycle exit and neuronal differentiation 1)
